# 3-methylcrotonyl-coa carboxylase deficiency

Organism: Homo sapiens
Source: Harmonizome dataset DISEASES Curated Gene-Disease Association Evidence Scores
Set type: disease
Association: gene-disease associations by integrating evidence from manual literature curation
Measurement: association by literature curation

An amino acid metabolic disorder that has_material_basis_in mutations in the MCCC1 and MCCC2 genes causing inadequate levels of the enzyme 3-methylcrotonyl-CoA carboxylase that helps break down proteins containing the amino acid leucine. This disease has_symptom muscular hypotonia (weak muscle tone), has_symptom muscular atrophy, has_symptom feeding difficulties, has_symptom recurrent episodes of vomiting and diarrhea, and has_symptom lethargy. (Human Disease Ontology, DOID_0050710)

Genes (2):
MCCC1, MCCC2
